Organism: Macaca mulatta
Source: Gene Ontology annotations
Aspect: biological process
Evidence codes: IBA biological aspect of ancestor; IEA electronic annotation

Genes annotated directly (5):
- P3H3 (prolyl 3-hydroxylase 3): involved in, IBA; IEA
- P3H2 (prolyl 3-hydroxylase 2): involved in, IEA; IBA
- TNXB (tenascin XB): involved in, IEA
- HIF1A (hypoxia inducible factor 1 subunit alpha): involved in, IEA
- P3H1 (prolyl 3-hydroxylase 1): involved in, IBA; IEA

Further genes annotated to more specific terms (38):
- MMP14 (matrix metallopeptidase 14)
- MMP7 (matrix metallopeptidase 7)
- TMEM131 (transmembrane protein 131)
- PLOD2 (procollagen-lysine,2-oxoglutarate 5-dioxygenase 2)
- MMP9 (matrix metallopeptidase 9)
- MMP19 (matrix metallopeptidase 19)
- MMP1 (matrix metallopeptidase 1)
- COL1A1
- TRAPPC8 (trafficking protein particle complex subunit 8)
- MMP13 (matrix metallopeptidase 13)
- MMP16 (matrix metallopeptidase 16)
- CTSB (cathepsin B)
- MMP8 (matrix metallopeptidase 8)
- MMP26 (matrix metallopeptidase 26)
- TRAM2 (translocation associated membrane protein 2)
- MMP15 (matrix metallopeptidase 15)
- MMP2 (matrix metallopeptidase 2)
- ADAMTS3 (ADAM metallopeptidase with thrombospondin type 1 motif 3)
- MMP10 (matrix metallopeptidase 10)
- MMP20 (matrix metallopeptidase 20)
- MRC2 (mannose receptor C-type 2)
- MMP21 (matrix metallopeptidase 21)
- PLOD3 (procollagen-lysine,2-oxoglutarate 5-dioxygenase 3)
- COL5A1
- CTSK (cathepsin K)
- MMP3 (matrix metallopeptidase 3)
- MMP24 (matrix metallopeptidase 24)
- LOC114677048 (trypsin-2-like)
- MMP11 (matrix metallopeptidase 11)
- MMP23 (matrix metallopeptidase 23)
- MMP28 (matrix metallopeptidase 28)
- PLOD1 (procollagen-lysine,2-oxoglutarate 5-dioxygenase 1)
- CTSS (cathepsin S)
- MMP25 (matrix metallopeptidase 25)
- CTSL (cathepsin L)
- MMP17 (matrix metallopeptidase 17)
- MMP27 (matrix metallopeptidase 27)
- MMP12 (matrix metallopeptidase 12)

GO term: collagen metabolic process
The chemical reactions and pathways involving collagen, any of a group of fibrous proteins of very high tensile strength that form the main component of connective tissue in animals. Collagen is highly enriched in glycine (some regions are 33% glycine) and proline, occurring predominantly as 3-hydroxyproline (about 20%).
Identifier: GO:0032963
Synonyms: collagen metabolism
Parent terms: is a metabolic process
Child terms with annotated genes: collagen catabolic process (29); collagen biosynthetic process (10)
